# RVB1

Organism: Saccharomyces cerevisiae
Source: YeastEnrichr library PPI Hubs BioGRID 2018
Set type: interaction partners of the named gene

Genes (476):
ABF2, ACC1, ACM1, ACO2, ACS2, ACT1, ADE3, ADE4, ADE5, ADE6, ADH1, AHA1, AIM4, ALA1, ALD5, ALD6, APA1, APL4, ARC1, ARF1, ARO1, ARO8, ARP2, ARP3, ARP4,
ARP5, ARP6, ARP8, ARP9, ASA1, ASC1, ATP1, ATP2, BAT1, BAT2, BCH1, BDF1, BMH1, BMS1, BRE5, BUB3, CAR2, CBF2, CBF5, CCR4, CCT3, CCT4, CCT5, CCT6, CCT7,
CCT8, CDC10, CDC12, CDC19, CDC3, CDC39, CDC48, CDC60, CDC9, CHA1, CHC1, CHD1, CMR2, COP1, CPR1, CSE4, CST6, CTF18, CTK3, CTR9, CYS3, CYS4, DBP5, DBP9, DED1,
DED81, DHH1, DIT1, DNM1, DOT6, DSN1, DUR1, ECM29, EFT1, EIS1, ENO2, ERG13, EST2, ETT1, FAA1, FAA4, FAS1, FAS2, FBA1, FOL2, FRS1, FUR1, GCD1, GCD11, GCD2,
GCD7, GCN1, GCN20, GCN3, GCN5, GCV2, GDH1, GEP5, GET3, GFA1, GIS2, GLT1, GLY1, GND1, GPD1, GPN3, GPR1, GTR2, GUS1, HAA1, HAP1, HEF3, HEM13, HHF1, HHF2,
HHT1, HHT2, HMO1, HOG1, HOM6, HSC82, HSP104, HSP26, HSP82, HTA1, HTA2, HTB1, HTL1, HTZ1, HYP2, IDH2, IES1, IES2, IES3, IES4, IES5, IES6, IKI3, ILS1, ILV1,
ILV3, ILV5, ILV6, IMD2, IMD3, IMD4, INO80, IOC3, IRC20, ISW1, KAP123, KAP95, KAR2, KEL2, KGD2, KRE33, KRS1, KSS1, KTR6, LAT1, LEO1, LEU1, LIA1, LSB3, LSC1,
LSC2, LSP1, LYS12, LYS20, LYS21, MAE1, MAK5, MCK1, MCM3, MCM4, MCX1, MDJ1, MEC1, MET6, MEU1, MIR1, MKK2, MKT1, MMF1, MMS22, MNP1, MOT1, MPM1, MSH2, MSN2,
MTR3, MYO2, NAN1, NBP35, NDT80, NEW1, NFS1, NHP10, NMD3, NOG1, NOP1, NOP13, NOP58, NOP7, NPA3, NPL3, NPL6, NSA1, NUP116, NUP2, NUT1, OLA1, ORC1, PAA1, PBP1,
PBP4, PDB1, PDC1, PDC5, PET9, PFK1, PFK2, PGI1, PGK1, PIH1, PIL1, PIM1, PMA1, PMR1, POB3, POL3, POP7, POR1, PPH21, PPH22, PRE10, PRE6, PRE8, PRE9, PRI2,
PRP31, PRR1, PRS5, PSA1, PSK1, PTC3, PUF2, PUF4, PUP2, PUS1, PYC2, RAP1, RBG1, RBG2, REA1, RFA1, RFA3, RFC2, RFC3, RFC4, RFC5, RHO3, RIX7, RLP7, RNR1,
ROD1, RPA135, RPA49, RPB2, RPB5, RPC82, RPL13A, RPL13B, RPL14A, RPL15A, RPL17A, RPL17B, RPL1A, RPL20B, RPL24A, RPL24B, RPL26A, RPL26B, RPL28, RPL2A, RPL3, RPL31A, RPL32, RPL33A, RPL33B,
RPL35A, RPL36B, RPL38, RPL42A, RPL43A, RPL6A, RPL6B, RPL8B, RPN1, RPN10, RPN11, RPN13, RPN2, RPN3, RPN7, RPN9, RPO21, RPP0, RPP1A, RPP2A, RPS0A, RPS0B, RPS10A, RPS11A, RPS12,
RPS13, RPS15, RPS16A, RPS18B, RPS2, RPS21B, RPS24B, RPS26A, RPS26B, RPS29A, RPS3, RPS30B, RPS31, RPS7A, RPS7B, RPS9B, RPT1, RPT2, RPT3, RPT4, RPT5, RPT6, RRP12, RRP3, RRP8,
RSA1, RSC3, RSF2, RTC1, RVB1, RVB2, RVS161, SAM1, SAM2, SAN1, SAS2, SBP1, SDS22, SEC10, SEC16, SEC18, SEC26, SEC27, SEC53, SEC7, SEC8, SEM1, SER1, SES1, SGF73,
SHQ1, SIR3, SIS1, SKP2, SMC2, SMT3, SNR17B, SNU13, SOD2, SPB4, SPT15, SPT16, SPT7, SPT8, SRM1, SRP1, SRY1, SSA1, SSA3, SSB2, SSE1, SSZ1, STD1, STH1, STU2,
SUB2, SUM1, SUP45, SWC3, SWC4, SWC5, SWC7, SWR1, TAF14, TAF6, TAH1, TAO3, TCP1, TDA1, TDH1, TDH2, TDH3, TEF4, TEL2, TEM1, TGL1, THR1, TIF1, TIF34, TIF6,
TIM44, TKL1, TMA19, TOM1, TOM40, TPI1, TRA1, TRP3, TRP5, TRX2, TSA1, TUB1, TUB2, TUB3, TUB4, UBC, UBC6, UBP3, UME1, URA2, URN1, UTP20, UTP7, VID22, VID27,
VMA1, VMA2, VMA6, VPS13, VPS15, VPS71, VPS72, WHI3, WHI4, WTM1, WTM2, XRN1, YAF9, YAP1801, YCK1, YEF3, YGL039W, YGR122W, YHB1, YKU70, YNK1, YPR089W, YRA1, YTA6, YTA7,
ZUO1
